pre-miRNA export from nucleus
Mus musculus, Gene Ontology annotations

Transport of pre-microRNAs (pre-miRNAs) from the nucleus to the cytoplasm. Pre-miRNAs are a ~60-70 nucleotide stem loop intermediate in miRNA production, produced by the nuclear cleavage of a primary miRNA (pri-mRNA) transcript. Pre-miRNAs are transported from the nucleus to the cytoplasm where further cleavage occurs to produce a mature miRNA product.

Identifier: GO:0035281
Synonyms: pre-microRNA export from cell nucleus; pre-microRNA export out of nucleus; pre-microRNA transport from nucleus to cytoplasm; pre-microRNA-nucleus export
Parent terms: is a RNA export from nucleus; part of miRNA-mediated post-transcriptional gene silencing
Aspect: biological process
Evidence codes: IEA electronic annotation; ISO sequence orthology

Genes annotated directly (1):
- Xpo5 (exportin 5): involved in, IEA; ISO
